Organism: Homo sapiens
Source: ChEA3 tissue library, retina
Content: genes co-expressed with the factor in samples of this tissue

Co-expressed genes (300):
ZNHIT6, PHACTR4, CDK12, NOL9, TTPAL, PTBP3, STK4, NFKBIZ, DNAJB6, VHL, ABTB2, PATL1, SLC25A37, NFAT5, PTPN12, CBL, DFFA, ULBP1, IGF2R, ADAT1, BAZ2A, CDC42SE1, UBR4, GPBP1L1, RBP5,
BAIAP2L1, FGD6, MTMR12, RP11-33O4.2, RIGI, SATB2, DUXAP9, ETV3, KIRREL1, PRKAG2, KPNA6, RP1-224A6.8, ZFP64, SP1, MYSM1, AMMECR1L, SGPL1, CXCL2, NUMB, ERRFI1, ZFP69B, DENND3, JAK1, ZNF621, TRIM7,
BLACE, BMS1, RP1-308E4.1, YARS1, ITGB3, H2AZP4, KLF6, DIO1, ORC2, MCOLN3, CHRAC1, ITCH, OSMR, RBMS2, OCLN, SPDYE2, GCNT7, STK10, AK3P5, UTP25, DRC10, IRAK2, ACTL11P, CLDN1, TEP1,
PDHA1P1, RP11-479F13.1, TNFRSF10A, PAX8, TBC1D20, LAT2, TNFSF18, RP5-1049G16.4, ASCC1, PARP14, PLEK2, AC016549.1, RP11-686G8.1, RP13-492C18.2, ELOA, FLCN, CTA-313A17.2, ADGRG6, RPL7P57, ATP6V0E1P1, CTD-2331H12.8, FOXJ3, PARP8, HELZ2, RAPGEF3,
USP31, DUXAP8, TXLNA, CUL2, RNF213, HAVCR1, AC023283.1, RESF1, GNL3L, SPEN, RPL23AP2, RNF32, PIP5K1A, ARHGEF5, NFU1P2, RP11-288H12.3, CCNJP2, CDCP1, TRIP12, TBX19, OR2A7, NUGGC, IL17C, CSNK2A2, HSPE1P26,
TMEM40, SRGAP1, RP11-314N13.10, RBPMSLP, FDX1P1, CD40, AC013410.1, RP11-87N3.6, RP11-182I10.2, RAB3D, ROR1, RPS20P4, ZC3HAV1, WDR55, PLAU, PAX2, TIMD4, STARD4, ARHGAP8, IL6, MLXIP, TRIO, KMT2D, RP11-465B22.3, GJC1,
TCP11L1, TARS1, ERBB3, RP4-800G7.3, HMGB2P1, RBM22P3, NSUN4, ZNF281, SPRED2, ZNF552, SLC37A3, RP11-274J7.3, AIMP1P2, RP11-451F14.1, RP4-597J3.1, IFNAR2, THSD4, ATP5PDP4, SEPTIN14P19, BRD2, ICE1, ADM2, MIDEAS, H2AB3, HDAC1,
EREG, AC013467.1, CDC42P1, SRRM1, NDUFB10P2, GATAD2B, APOBEC3D, ECE1, MRPL42P6, RP11-1029F8.1, RP11-429A20.2, HNRNPA1P49, PDZK1IP1, AC013444.1, EIF4G3, RP11-5P18.1, FERP1, CNTF, HOXD10, EIF1AD, AADACL2, SNX9, RP11-627D16.2, RP11-182I10.1, BLZF2P,
SPDYE1, FOXK1, RP11-161H23.10, ITPR3, MAVS, GPRC5D, AC124914.3, RBM17P2, PAQR7, CCDC17, NCOA3, FLNB, SHC1, SLCO4A1, CBS, SPDYE6, ASAP1, HNF1B, CCL20, HTR1DP1, NUAK2, RP11-129B9.2, SHH, AC007919.19, PPFIBP1,
PGPEP1, ETS1, ETV6, NFKB1, SLC23A3, GP1BA, TSPAN18, RP11-403I13.10, MICAL3, PPP4R1L, UVSSA, LIF, RP11-812I20.2, ANO6, TNF, B4GALNT3, IL18R1, RP5-1173P7.1, EIF3FP1, RP11-646D13.1, ZSCAN20, AREG, RARRES2P6, MYEOV, RP11-244H3.4,
RP11-391L3.5, RELB, TMEM63A, RP11-24B13.2, RP11-466H18.1, MTRR, RP11-829H16.5, TCL1B, BOLL, FCHSD1, BMS1P22, HOXD8, NEURL3, RP3-408N23.4, PRRC2C, PABPC1L, CLDN4, CXCL1, ZNFX1, APOBEC3F, PM20D1, MED1, CLDN11, CD37, LAMB3,
AC003080.4, SLFNL1, MOB1A, DR1, PPP2R3A, CGAS, RPS5P2, CXCL8, DHX33, ZNF7, MKLN1, ZNF600, RP11-365D23.4, COX6CP1, BCL10, RP11-467P22.5, PSMA2P1, OAS3, RP13-39P12.2, PDGFB, SP6, RP11-84A14.6, AP000304.12, RP11-203M5.6, AMZ1

Transcription factor: MTF1 (metal regulatory transcription factor 1)
